Cysteine and methionine metabolism
Homo sapiens, miEAA, miRPathDB KEGG mature

microRNAs (15):
- hsa-miR-1298-3p
- hsa-miR-193b-3p
- hsa-miR-200b-3p
- hsa-miR-200c-3p
- hsa-miR-29a-3p
- hsa-miR-29b-1-5p
- hsa-miR-29b-3p
- hsa-miR-29c-5p
- hsa-miR-340-5p
- hsa-miR-369-5p
- hsa-miR-548ao-5p
- hsa-miR-548ax
- hsa-miR-5585-5p
- hsa-miR-6732-3p
- hsa-miR-6740-5p
